# PMC3634798 F1

Organism: Homo sapiens
Source: Enrichr library PFOCR Pathways 2023
Set type: genes read from a pathway figure of a published paper
Resource: https://pfocr.wikipathways.org/

Genes (13):
PAH, GSTP2, GSTP1, GSTP-PS, GPX1, CYP2E1, PON1, NQO1, CYP1A1, GSTM1, AHR, GSTM2, CAT

Study: PMC3634798
